Phenotype: Micrognathia (part 1 of 3)
Species: Homo sapiens
Database: Human Phenotype Ontology gene annotations
Description: Developmental hypoplasia of the mandible.
Identifier: HP:0000347
Synonyms: Decreased size of lower jaw; Decreased size of mandible; Hypoplasia of lower jaw; Hypoplasia of mandible; Hypoplastic mandible; Hypoplastic mandible condyle
Parent terms: is a Aplasia/Hypoplasia of the mandible
Child terms with annotated genes: Microretrognathia (80); Short mandibular rami (6); Hypoplasia of mandible relative to maxilla (10)

Genes with this phenotype in their diseases (836):
- ABCD1: CADDS (ORPHA:369942, occasional)
- ABCD4 (ATP binding cassette subfamily D member 4): methylmalonic acidemia with homocystinuria, type cblJ (OMIM:614857, 1/2)
- ACTA1: Typical nemaline myopathy (ORPHA:171436, occasional); Severe congenital nemaline myopathy (ORPHA:171430, occasional); Congenital fiber-type disproportion myopathy (ORPHA:2020, occasional); 1 more
- ACTB: Baraitser-Winter cerebrofrontofacial syndrome (ORPHA:2995, very frequent)
- ACTG1: Baraitser-Winter cerebrofrontofacial syndrome (ORPHA:2995, very frequent)
- ACTG2 (actin gamma 2, smooth muscle): Familial visceral myopathy (ORPHA:2604, occasional)
- ADA2: Diamond-Blackfan anemia (ORPHA:124, very rare)
- ADAMTS2: Dermatosparaxis Ehlers-Danlos syndrome (ORPHA:1901, frequent); Ehlers-Danlos syndrome, dermatosparaxis type (OMIM:225410, 4/5)
- ADAMTSL2: Dermatosparaxis Ehlers-Danlos syndrome (ORPHA:1901, frequent)
- ADAT3: Intellectual disability-strabismus syndrome (ORPHA:363528, occasional)
- ADGRG1: Bilateral perisylvian polymicrogyria (ORPHA:98889, occasional)
- ADGRG6: lethal congenital contracture syndrome 9 (OMIM:616503, 3/4)
- AEBP1 (AE binding protein 1): Classical-like Ehlers-Danlos syndrome type 2 (ORPHA:536532, occasional); Ehlers-Danlos syndrome, classic-like, 2 (OMIM:618000, 1/3)
- AFF3: KINSSHIP syndrome (OMIM:619297, 6/18)
- AFF4: Cognitive impairment-coarse facies-heart defects-obesity-pulmonary involvement-short stature-skeletal dysplasia syndrome (ORPHA:444077, occasional)
- AFG2B: neurodevelopmental disorder with hearing loss and spasticity (OMIM:619616, 1/25)
- AHDC1: AHDC1-related intellectual disability-obstructive sleep apnea-mild dysmorphism syndrome (ORPHA:412069, occasional); AHDC1-related intellectual disability - obstructive sleep apnea - mild dysmorphism syndrome (OMIM:615829, 12/27)
- ALDH1A2: diaphragmatic hernia 4, with cardiovascular defects (OMIM:620025, 2/3)
- ALG1: ALG1-congenital disorder of glycosylation (OMIM:608540, 1/1)
- ALG12: ALG12-CDG (ORPHA:79324, occasional)
- ALG14: myopathy, epilepsy, and progressive cerebral atrophy (OMIM:619036, 1/5)
- ALG9: ALG9-CDG (ORPHA:79328, occasional); Gillessen-Kaesbach-Nishimura syndrome (OMIM:263210, 9/9)
- ALPK3: cardiomyopathy, familial hypertrophic 27 (OMIM:618052, 4/16)
- ALX4: Potocki-Shaffer syndrome (ORPHA:52022, very frequent)
- AMER1 (APC membrane recruitment protein 1): Osteopathia striata-cranial sclerosis syndrome (ORPHA:2780, occasional); osteopathia striata with cranial sclerosis (OMIM:300373)
- AMMECR1: midface hypoplasia, hearing impairment, elliptocytosis, and nephrocalcinosis (OMIM:300990, 2/2)
- AMOTL1: craniofaciocardiohepatic syndrome (OMIM:621192, 3/3)
- ANAPC7: Ferguson-Bonni neurodevelopmental syndrome (OMIM:619699, 6/11)
- ANK1: 8p11.2 deletion syndrome (ORPHA:251066, very frequent)
- ANKLE2: microcephaly 16, primary, autosomal recessive (OMIM:616681, 1/2)
- ANKRD11: 16q24.3 microdeletion syndrome (ORPHA:261250, frequent)
- ANTXR1: GAPO syndrome (OMIM:230740, 4/4); GAPO syndrome (ORPHA:2067, very frequent)
- APC: 5q22 microdeletion syndrome (ORPHA:261584, occasional)
- ARCN1: short stature, rhizomelic, with microcephaly, micrognathia, and developmental delay (OMIM:617164, 4/4)
- ARID1B: 6q25.2q25.3 microdeletion syndrome (ORPHA:251056, occasional)
- ARID2: Coffin-Siris syndrome 6 (OMIM:617808, 2/2)
- ARL6IP6: Cutis marmorata telangiectatica congenita (ORPHA:1556, occasional)
- ARMC9: Joubert syndrome 30 (OMIM:617622, 1/11)
- ARVCF: 22q11.2 deletion syndrome (ORPHA:567, occasional)
- ARX: X-linked lissencephaly with abnormal genitalia (ORPHA:452, occasional); X-linked lissencephaly with abnormal genitalia (OMIM:300215)
- ASNS: congenital microcephaly - severe encephalopathy - progressive cerebral atrophy syndrome (OMIM:615574)
- ASPM: microcephaly 5, primary, autosomal recessive (OMIM:608716, 1/1)
- ASXL1: Bohring-Opitz syndrome (ORPHA:97297, occasional); Bohring-Opitz syndrome (OMIM:605039)
- ASXL3: Bainbridge-Ropers syndrome (OMIM:615485, 2/12)
- ATAD3A: Ocular anomalies-axonal neuropathy-developmental delay syndrome (ORPHA:496790, occasional); Harel-Yoon syndrome (OMIM:617183, 2/8); pontocerebellar hypoplasia, hypotonia, and respiratory insufficiency syndrome, neonatal lethal (OMIM:618810)
- ATP6AP2: congenital disorder of glycosylation, type IIr (OMIM:301045, 2/3)
- ATP6V1B2: Zimmermann-Laband syndrome (ORPHA:3473, occasional)
- ATP7A: Menkes disease (ORPHA:565, frequent)
- ATPAF2: mitochondrial complex V (ATP synthase) deficiency, nuclear type 1 (OMIM:604273, 1/1)
- ATR: Seckel syndrome (ORPHA:808, very frequent); Seckel syndrome 1 (OMIM:210600)
- ATRIP (ATR interacting protein): Seckel syndrome (ORPHA:808, very frequent)
- ATRX: intellectual disability-hypotonic facies syndrome, X-linked, 1 (OMIM:309580)
- AUTS2: autism spectrum disorder due to AUTS2 deficiency (OMIM:615834, 9/24); Autism spectrum disorder due to AUTS2 deficiency (ORPHA:352490, frequent)
- B3GALT6: spondyloepimetaphyseal dysplasia with joint laxity, type 1, with or without fractures (OMIM:271640, 4/7); Al-Gazali Syndrome (OMIM:609465, 1/1); B3GALT6-related spondylodysplastic Ehlers-Danlos syndrome (ORPHA:536467, frequent)
- B3GAT3: Larsen-like syndrome, B3GAT3 type (OMIM:245600, occasional)
- B3GLCT: Peters plus syndrome (OMIM:261540, 22/49); Peters plus syndrome (ORPHA:709, very frequent)
- B4GALT7: Ehlers-Danlos syndrome, spondylodysplastic type, 1 (OMIM:130070, 3/32)
- B9D1: Meckel syndrome (ORPHA:564, frequent)
- B9D2: Meckel syndrome (ORPHA:564, frequent)
- BANF1: Nestor-Guillermo progeria syndrome (OMIM:614008, 2/2)
- BAZ1B: Williams syndrome (ORPHA:904, very frequent)
- BCAP31: CADDS (ORPHA:369942, occasional)
- BCL11A: Dias-Logan syndrome (OMIM:617101, 1/9)
- BCL11B: immunodeficiency 49 (OMIM:617237)
- BDNF: WAGR syndrome (ORPHA:893, frequent)
- BICD2: spinal muscular atrophy, lower extremity-predominant, 2b, prenatal onset, autosomal dominant (OMIM:618291, 1/2)
- BICRA: Coffin-Siris syndrome 12 (OMIM:619325, 3/12)
- BLM: Bloom syndrome (ORPHA:125, frequent)
- BLTP1: Alkuraya-Kucinskas syndrome (OMIM:617822, 1/1)
- BMP4 (bone morphogenetic protein 4): microphthalmia with brain and digit anomalies (OMIM:607932)
- BMPER: diaphanospondylodysostosis (OMIM:608022)
- BPNT2: chondrodysplasia with joint dislocations, gPAPP type (OMIM:614078, 4/4)
- BPTF: 17q24.2 microdeletion syndrome (ORPHA:529962, frequent); neurodevelopmental disorder with dysmorphic facies and distal limb anomalies (OMIM:617755, 3/10)
- BRAF: cardiofaciocutaneous syndrome 1 (OMIM:115150); Noonan syndrome (ORPHA:648, very frequent); Noonan syndrome 1 (OMIM:163950)
- BRAT1: neonatal-onset encephalopathy with rigidity and seizures (OMIM:614498, occasional)
- BRCA1: Fanconi anemia (ORPHA:84, occasional)
- BRCA2: Fanconi anemia (ORPHA:84, occasional)
- BRD4: Cornelia de Lange syndrome (ORPHA:199, very frequent)
- BRF1: Cerebellar-facial-dental syndrome (ORPHA:444072, occasional)
- BRIP1: Fanconi anemia (ORPHA:84, occasional)
- BRPF1: Distal deletion 3p syndrome (ORPHA:1620, very frequent)
- BUB1: Mosaic variegated aneuploidy syndrome (ORPHA:1052, very frequent)
- BUB1B: Mosaic variegated aneuploidy syndrome (ORPHA:1052, very frequent); mosaic variegated aneuploidy syndrome 1 (OMIM:257300)
- BUB3: Mosaic variegated aneuploidy syndrome (ORPHA:1052, very frequent)
- BUD23: Williams syndrome (ORPHA:904, very frequent)
- C12orf57: temtamy syndrome (OMIM:218340)
- C2CD3: orofaciodigital syndrome type 14 (OMIM:615948)
- CA2: Osteopetrosis with renal tubular acidosis (ORPHA:2785, occasional)
- CACNA1C (calcium voltage-gated channel subunit alpha1 C): neurodevelopmental disorder with hypotonia, language delay, and skeletal defects with or without seizures (OMIM:620029, 1/1)
- CAMTA1: cerebellar dysfunction with variable cognitive and behavioral abnormalities (OMIM:614756, 1/3)
- CAPRIN1: neurodevelopmental disorder with language impairment, autism, and attention deficit-hyperactivity disorder (OMIM:620782, 1/12)
- CASK: syndromic X-linked intellectual disability Najm type (OMIM:300749, 3/5); X-linked intellectual disability, Najm type (ORPHA:163937, frequent)
- CBL: Noonan syndrome (ORPHA:648, very frequent)
- CC2D2A: Meckel syndrome (ORPHA:564, frequent)
- CCDC22: 3C syndrome (ORPHA:7, occasional)
- CCDC32: cardiofacioneurodevelopmental syndrome (OMIM:619123, 1/2)
- CCN2: kyphomelic dysplasia (OMIM:211350)
- CD96: C syndrome (OMIM:211750); C syndrome (ORPHA:1308, very frequent)
- CDC42BPB: Chilton-Okur-Chung neurodevelopmental syndrome (OMIM:619841, 1/14)
- CDC45: Ear-patella-short stature syndrome (ORPHA:2554, very frequent)
- CDC6: Ear-patella-short stature syndrome (ORPHA:2554, very frequent); Meier-Gorlin syndrome 5 (OMIM:613805, 2/2)
- CDCA7: ICF syndrome (ORPHA:2268, very frequent)
- CDK5: lissencephaly 7 with cerebellar hypoplasia (OMIM:616342, 10/10)
- CDKN1C: Silver-Russell syndrome due to a point mutation (ORPHA:397590, very frequent)
- CDT1 (chromatin licensing and DNA replication factor 1): Ear-patella-short stature syndrome (ORPHA:2554, very frequent); Meier-Gorlin syndrome 4 (OMIM:613804, 16/17)
- CENPE: Seckel syndrome (ORPHA:808, very frequent); microcephaly 13, primary, autosomal recessive (OMIM:616051, 1/2)
- CENPF: Stromme syndrome (OMIM:243605)
- CEP152: Seckel syndrome (ORPHA:808, very frequent); Seckel syndrome 5 (OMIM:613823, 8/8)
- CEP290: Meckel syndrome (ORPHA:564, frequent)
- CEP295 (centrosomal protein 295): Seckel syndrome (ORPHA:808, very frequent); Seckel syndrome 11 (OMIM:620767, 2/4)
- CEP57: Mosaic variegated aneuploidy syndrome (ORPHA:1052, very frequent); mosaic variegated aneuploidy syndrome 2 (OMIM:614114, 2/2)
- CEP63: Seckel syndrome (ORPHA:808, very frequent)
- CFL2: Typical nemaline myopathy (ORPHA:171436, occasional)
- CHASERR: neurodevelopmental disorder with dysmorphic facies, absent speech and ambulation, and brain abnormalities (OMIM:621012, 1/1)
- CHD5: parenti-mignot neurodevelopmental syndrome (OMIM:619873, 2/16)
- CHD6: Hallermann-Streiff syndrome (ORPHA:2108, frequent)
- CHD7: CHARGE syndrome (OMIM:214800)
- CHD8 (chromodomain helicase DNA binding protein 8): 14q11.2 microduplication syndrome (ORPHA:261229, occasional)
- CHN1: Duane retraction syndrome (ORPHA:233, occasional)
- CHRNA1: myasthenic syndrome, congenital, 1B, fast-channel (OMIM:608930); lethal multiple pterygium syndrome (OMIM:253290)
- CHRND: lethal multiple pterygium syndrome (OMIM:253290)
- CHRNG: Autosomal recessive multiple pterygium syndrome (ORPHA:2990, frequent); autosomal recessive multiple pterygium syndrome (OMIM:265000, 2/3); lethal multiple pterygium syndrome (OMIM:253290)
- CHST3: Larsen-like syndrome, B3GAT3 type (OMIM:245600, occasional)
- CHSY1: Temtamy preaxial brachydactyly syndrome (ORPHA:363417, occasional)
- CHUK: Bartsocas-Papas syndrome 2 (OMIM:619339, 1/1)
- CILK1: endocrine-cerebro-osteodysplasia syndrome (OMIM:612651, 6/6)
- CIROZ: visceral heterotaxy 14 (OMIM:621080, 1/1)
- CLCF1: Crisponi syndrome (ORPHA:1545, occasional)
- CLCN3 (Cl-/H+ antiporter 3): neurodevelopmental disorder with hypotonia and brain abnormalities (OMIM:619512, 2/9)
- CLIP2: Williams syndrome (ORPHA:904, very frequent)
- CLPB: 3-methylglutaconic aciduria, type VIIB (OMIM:616271, 1/5)
- CLTCL1: Congenital insensitivity to pain with severe intellectual disability (ORPHA:453510, occasional)
- CNOT2: intellectual developmental disorder with nasal speech, dysmorphic facies, and variable skeletal anomalies (OMIM:618608, 4/4)
- CNTNAP1: lethal congenital contracture syndrome 7 (OMIM:616286, 1/4); congenital hypomyelinating neuropathy 3 (OMIM:618186)
- COASY: pontocerebellar hypoplasia, type 12 (OMIM:618266, 1/4)
- COG1: COG1-congenital disorder of glycosylation (OMIM:611209, 2/2); COG1-CDG (ORPHA:263508, occasional)
- COG4: microcephalic osteodysplastic dysplasia, Saul-Wilson type (OMIM:618150, 12/14)
- COG7: COG7-congenital disorder of glycosylation (OMIM:608779, 5/5); COG7-CDG (ORPHA:79333, occasional)
- COL11A1: Autosomal dominant myopia-midfacial retrusion-sensorineural hearing loss-rhizomelic dysplasia syndrome (ORPHA:440354, very frequent); Marshall syndrome (ORPHA:560, very frequent); Marshall syndrome (OMIM:154780)
- COL11A2: fibrochondrogenesis 2 (OMIM:614524, 1/2); Autosomal recessive otospondylomegaepiphyseal dysplasia (ORPHA:1427, frequent); Autosomal dominant otospondylomegaepiphyseal dysplasia (ORPHA:166100, frequent); 1 more
- COL12A1: Ullrich congenital muscular dystrophy (ORPHA:75840, frequent); Myopathic Ehlers-Danlos syndrome (ORPHA:536516, occasional)
- COL13A1: congenital myasthenic syndrome 19 (OMIM:616720, 3/3)
- COL1A1: Arthrochalasia Ehlers-Danlos syndrome (ORPHA:1899, frequent); osteogenesis imperfecta type 3 (OMIM:259420)
- COL1A2: Arthrochalasia Ehlers-Danlos syndrome (ORPHA:1899, frequent); osteogenesis imperfecta type 3 (OMIM:259420)
- COL25A1: Neurogenic arthrogryposis multiplex congenita (ORPHA:1143, occasional)
- COL2A1: Spondyloepiphyseal dysplasia congenita (ORPHA:94068, occasional); Autosomal dominant otospondylomegaepiphyseal dysplasia (ORPHA:166100, frequent); Stickler syndrome type 1 (OMIM:108300, 15/25); 2 more
- COL3A1: polymicrogyria with or without vascular-type Ehlers-Danlos syndrome (OMIM:618343); Acrogeria (ORPHA:2500, frequent)
- COL5A1: Multifocal Fibromuscular Dysplasia (OMIM:619329, 1/6)
- COL6A1: Ullrich congenital muscular dystrophy (ORPHA:75840, frequent)
- COL6A2: Ullrich congenital muscular dystrophy (ORPHA:75840, frequent); Ullrich congenital muscular dystrophy 1B (OMIM:620727, 1/1)
- COL6A3: Ullrich congenital muscular dystrophy (ORPHA:75840, frequent)
- COL9A1: Autosomal recessive Stickler syndrome (ORPHA:250984, frequent)
- COL9A2: Autosomal recessive Stickler syndrome (ORPHA:250984, frequent)
- COL9A3: Autosomal recessive Stickler syndrome (ORPHA:250984, frequent)
- COMT: 22q11.2 deletion syndrome (ORPHA:567, occasional)
- COX7B (cytochrome c oxidase subunit 7B): Microphthalmia with linear skin defects syndrome (ORPHA:2556, frequent)
- CPAP: Seckel syndrome (ORPHA:808, very frequent)
- CPE: BDV syndrome (OMIM:619326, 3/3)
- CPLANE1: orofaciodigital syndrome type 6 (OMIM:277170); Orofaciodigital syndrome type 6 (ORPHA:2754, frequent)
- CPLX1: Wolf-Hirschhorn syndrome (OMIM:194190, frequent); Wolf-Hirschhorn syndrome (ORPHA:280, very frequent)
- CREBBP: Menke-Hennekam syndrome 1 (OMIM:618332, 14/24); Rubinstein-Taybi syndrome due to CREBBP mutations (OMIM:180849, 5/7); Rubinstein-Taybi syndrome due to CREBBP mutations (ORPHA:353277, very frequent)
- CRELD1: Jeffries-Lakhani neurodevelopmental syndrome (OMIM:620771, 2/18)
- CRLF1: Cold-induced sweating syndrome 1 (OMIM:272430); Crisponi syndrome (ORPHA:1545, occasional)
- CRNKL1: progressive microcephaly with simplified gyral pattern and cerebellar hypoplasia (OMIM:621436, 1/1)
- CRTAP: Cole-Carpenter syndrome (ORPHA:2050, very frequent)
- CSNK2A1: Okur-Chung neurodevelopmental syndrome (OMIM:617062, 1/5)
- CSPP1: Meckel syndrome (ORPHA:564, frequent); Joubert syndrome with Jeune asphyxiating thoracic dystrophy (ORPHA:397715, occasional)
- CTBP1: Wolf-Hirschhorn syndrome (OMIM:194190, frequent); Wolf-Hirschhorn syndrome (ORPHA:280, very frequent)
- CTCF: CTCF-related neurodevelopmental disorder (OMIM:615502, 4/4)
- CTDP1: Congenital cataracts-facial dysmorphism-neuropathy syndrome (ORPHA:48431, very frequent)
- CTNNB1: Osteopathia striata-cranial sclerosis syndrome (ORPHA:2780, occasional)
- CTSK: pycnodysostosis (OMIM:265800); Pycnodysostosis (ORPHA:763, frequent)
- CTU2: microcephaly, facial dysmorphism, renal agenesis, and ambiguous genitalia syndrome (OMIM:618142, 3/3)
- CWC27: Brachydactyly-short stature-retinitis pigmentosa syndrome (ORPHA:166035, occasional); metaphyseal chondrodysplasia-retinitis pigmentosa syndrome (OMIM:250410, 8/10)
- D2HGDH: D-2-hydroxyglutaric aciduria 1 (OMIM:600721, 1/2)
- DCHS1: Cerebrofacioarticular syndrome (ORPHA:314679, frequent); van Maldergem syndrome 1 (OMIM:601390, 4/4)
- DDR2: spondyloepimetaphyseal dysplasia-short limb-abnormal calcification syndrome (OMIM:271665)
- DDX3X: Toriello-Carey syndrome (ORPHA:3338, very frequent)
- DHCR24: desmosterolosis (OMIM:602398, 9/10); Desmosterolosis (ORPHA:35107, very frequent)
- DHCR7: Smith-Lemli-Opitz syndrome (ORPHA:818, very frequent); Smith-Lemli-Opitz syndrome (OMIM:270400)
- DHODH: postaxial acrofacial dysostosis (OMIM:263750); Postaxial acrofacial dysostosis (ORPHA:246, very frequent)
- DICER1: global developmental delay - lung cysts - overgrowth - Wilms tumor syndrome (OMIM:618272, 1/2)
- DIS3L2: Perlman syndrome (ORPHA:2849, very frequent); Perlman syndrome (OMIM:267000)
- DKC1: Cataracts, Hearing Impairment, Nephrotic Syndrome, and Enterocolitis 1 (OMIM:301108, 2/15)
- DLK1 (delta like non-canonical Notch ligand 1): Temple syndrome due to maternal uniparental disomy of chromosome 14 (ORPHA:96184, occasional); Kagami-Ogata syndrome due to paternal uniparental disomy of chromosome 14 (ORPHA:96334, occasional); Temple syndrome due to paternal 14q32.2 hypomethylation (ORPHA:254531, occasional); 1 more
- DNA2: Seckel syndrome 8 (OMIM:615807, 2/2); Seckel syndrome (ORPHA:808, very frequent)
- DNAJC21: bone marrow failure syndrome 3 (OMIM:617052)
- DNAJC30: Williams syndrome (ORPHA:904, very frequent)
- DNMT3B: immunodeficiency-centromeric instability-facial anomalies syndrome 1 (OMIM:242860); ICF syndrome (ORPHA:2268, very frequent)
- DOCK6: Adams-Oliver syndrome 2 (OMIM:614219)
- DOK7: Fetal akinesia deformation sequence (ORPHA:994, very frequent); fetal akinesia deformation sequence 3 (OMIM:618389)
- DONSON: Meier-Gorlin syndrome 10 (OMIM:621528, 2/5); microcephaly-micromelia syndrome (OMIM:251230)
- DOT1L: Nil-Deshwar neurodevelopmental syndrome (OMIM:621265, 1/9)
- DPAGT1: DPAGT1-congenital disorder of glycosylation (OMIM:608093)
- DPH1: developmental delay with short stature, dysmorphic facial features, and sparse hair 1 (OMIM:616901, 8/8); Craniofacial dysplasia-short stature-ectodermal anomalies-intellectual disability syndrome (ORPHA:459061, occasional)
- DPH2: Craniofacial dysplasia-short stature-ectodermal anomalies-intellectual disability syndrome (ORPHA:459061, occasional)
- DPH5: neurodevelopmental disorder with short stature, prominent forehead, and feeding difficulties (OMIM:620070, 1/5)
- DPM1: congenital disorder of glycosylation type 1E (OMIM:608799); DPM1-CDG (ORPHA:79322, occasional)
- DPM2: congenital muscular dystrophy with intellectual disability and severe epilepsy (OMIM:615042); Congenital muscular dystrophy with intellectual disability and severe epilepsy (ORPHA:329178, frequent)
- DPYD: 1p21.3 microdeletion syndrome (ORPHA:293948, occasional)
- DPYSL5: 3C syndrome (ORPHA:7, occasional)
- DSTYK: hereditary spastic paraplegia 23 (OMIM:270750, 2/4)
- DVL1: autosomal dominant Robinow syndrome 2 (OMIM:616331, 5/12); autosomal dominant Robinow syndrome 1 (OMIM:180700, 3/6); Autosomal dominant Robinow syndrome (ORPHA:3107, frequent)
- DVL3: Autosomal dominant Robinow syndrome (ORPHA:3107, frequent); autosomal dominant Robinow syndrome 3 (OMIM:616894, 3/4)
- DYNC2H1: Short rib-polydactyly syndrome, Verma-Naumoff type (ORPHA:93271, frequent)
- DYNC2I1: Short rib-polydactyly syndrome, Verma-Naumoff type (ORPHA:93271, frequent)
- DYNC2I2: Short rib-polydactyly syndrome, Verma-Naumoff type (ORPHA:93271, frequent)
- DYRK1A: DYRK1A-related intellectual disability syndrome (OMIM:614104, 10/11)
- DZIP1L: Autosomal recessive polycystic kidney disease (ORPHA:731, very rare)
- EBF3: Distal deletion 10q syndrome (ORPHA:96148, occasional)
- EBP: MEND syndrome (OMIM:300960, 1/1); MEND syndrome (ORPHA:401973, frequent)
- ECEL1: distal arthrogryposis type 5D (OMIM:615065)
- EDN1: Auriculocondylar syndrome (ORPHA:137888, frequent); auriculocondylar syndrome 3 (OMIM:615706, 4/9)
- EDNRA: mandibulofacial dysostosis with alopecia (OMIM:616367)
- EEFSEC: neurodevelopmental disorder with progressive spasticity and brain abnormalities (OMIM:621102, 1/9)
- EFEMP2: cutis laxa, autosomal recessive, type 1B (OMIM:614437, 1/1)
- EFTUD2: Mandibulofacial dysostosis-microcephaly syndrome (ORPHA:79113, very frequent); mandibulofacial dysostosis-microcephaly syndrome (OMIM:610536)
- EIF4A2: neurodevelopmental disorder with hypotonia and speech delay, with or without seizures (OMIM:620455, 1/1)
- EIF4A3: Richieri Costa-Pereira syndrome (OMIM:268305, 28/28)
- EIF4H: Williams syndrome (ORPHA:904, very frequent)
- EIF5A: Faundes-Banka syndrome (OMIM:619376, 5/7)
- ELN: Williams syndrome (ORPHA:904, very frequent)
- EMC1: Global developmental delay-visual anomalies-progressive cerebellar atrophy-truncal hypotonia syndrome (ORPHA:480898, occasional); cerebellar atrophy, visual impairment, and psychomotor retardation; (OMIM:616875, 1/7)
- EMG1 (EMG1 N1-specific pseudouridine methyltransferase): Bowen-Conradi syndrome (OMIM:211180); Bowen-Conradi syndrome (ORPHA:1270, very frequent)
- EMILIN1: arterial tortuosity-bone fragility syndrome (OMIM:620908, 3/6)
- EP300: Menke-Hennekam Syndrome 2 (OMIM:618333, 1/2); Rubinstein-Taybi syndrome due to EP300 haploinsufficiency (OMIM:613684, 2/9); Rubinstein-Taybi syndrome due to EP300 haploinsufficiency (ORPHA:353284, very frequent); 1 more
- EPG5 (ectopic P-granules 5 autophagy tethering factor): Vici syndrome (OMIM:242840, 10/27)
- ERBB3: lethal congenital contracture syndrome 2 (OMIM:607598)
- ERCC1: COFS syndrome (ORPHA:1466, very frequent); cerebrooculofacioskeletal syndrome 4 (OMIM:610758, 2/2)
- ERCC2: COFS syndrome (ORPHA:1466, very frequent); cerebrooculofacioskeletal syndrome 2 (OMIM:610756, 1/1)
- ERCC4: Fanconi anemia (ORPHA:84, occasional)
- ERCC5: cerebrooculofacioskeletal syndrome 3 (OMIM:616570, 3/5); COFS syndrome (ORPHA:1466, very frequent)
- ERCC6: COFS syndrome (ORPHA:1466, very frequent); cerebrooculofacioskeletal syndrome 1 (OMIM:214150, 1/3)
- ERGIC1: Neurogenic arthrogryposis multiplex congenita (ORPHA:1143, occasional)
- ERI1: spondyloepimetaphyseal dysplasia, Guo-Campeau type (OMIM:620663, 1/1)
- ERMARD: 6q terminal deletion syndrome (ORPHA:75857, very frequent)
- ESCO2: Roberts syndrome (ORPHA:3103, frequent); Roberts-SC phocomelia syndrome (OMIM:268300, 3/7)
- EXT2: Potocki-Shaffer syndrome (ORPHA:52022, very frequent)
- EXTL3: immunoskeletal dysplasia with neurodevelopmental abnormalities (OMIM:617425, 4/5); Skeletal dysplasia-T-cell immunodeficiency-developmental delay syndrome (ORPHA:508533, occasional)
- EYA1: Branchiootic syndrome (ORPHA:52429, occasional)
- EZH2: Weaver syndrome (ORPHA:3447, very frequent)
- FAAP100: Fanconi anemia complementation group X (OMIM:621258, 2/4); Fanconi anemia (ORPHA:84, occasional)
- FAM149B1: Orofaciodigital syndrome type 6 (ORPHA:2754, frequent)
- FAM20C: Osteosclerotic bone dysplasia (ORPHA:1832, very frequent); lethal osteosclerotic bone dysplasia (OMIM:259775)
- FANCA: Fanconi anemia (ORPHA:84, occasional)
- FANCB: Fanconi anemia (ORPHA:84, occasional); VACTERL with hydrocephalus (ORPHA:3412, occasional)
- FANCC: Fanconi anemia (ORPHA:84, occasional)
- FANCD2: Fanconi anemia (ORPHA:84, occasional)
- FANCE: Fanconi anemia (ORPHA:84, occasional)
- FANCF: Fanconi anemia (ORPHA:84, occasional)
- FANCG: Fanconi anemia (ORPHA:84, occasional)
- FANCI: Fanconi anemia (ORPHA:84, occasional)
- FANCL: Fanconi anemia (ORPHA:84, occasional); Fanconi anemia complementation group L (OMIM:614083, 1/3)
- FANCM: Fanconi anemia (ORPHA:84, occasional)
- FASTKD5: (OMIM:621431, 1/3)
- FAT4: Cerebrofacioarticular syndrome (ORPHA:314679, frequent); van Maldergem syndrome 2 (OMIM:615546)
- FBN1: Neonatal Marfan syndrome (ORPHA:284979, frequent); Marfan syndrome (OMIM:154700); Shprintzen-Goldberg syndrome (ORPHA:2462, very frequent)
- FBN2 (fibrillin 2): congenital contractural arachnodactyly (OMIM:121050, 26/94)
- FBXL4: mitochondrial DNA depletion syndrome 13 (OMIM:615471, 4/66)
- FBXO11: intellectual developmental disorder with dysmorphic facies and behavioral abnormalities (OMIM:618089, 2/20)
- FBXO22: Tayoun-Maawali syndrome (OMIM:621184, 5/14)
- FBXO28: developmental and epileptic encephalopathy 100 (OMIM:619777, 1/1)
- FBXW11: neurodevelopmental, jaw, eye, and digital syndrome (OMIM:618914, 1/7)
- FDFT1: squalene synthase deficiency (OMIM:618156, 2/3)
- FGD1: Aarskog-Scott syndrome, X-linked (OMIM:305400, 2/2)
- FGF10: Lacrimoauriculodentodigital syndrome (ORPHA:2363, very rare)
- FGF3: deafness with labyrinthine aplasia, microtia, and microdontia (OMIM:610706); Deafness with labyrinthine aplasia, microtia, and microdontia (ORPHA:90024, frequent)
- FGFR1: Osteoglosphonic dysplasia (ORPHA:2645, frequent)
- FGFR2: Lacrimoauriculodentodigital syndrome (ORPHA:2363, very rare); bent bone dysplasia syndrome 1 (OMIM:614592); FGFR2-related bent bone dysplasia (ORPHA:313855, very frequent)
- FGFR3: Lacrimoauriculodentodigital syndrome (ORPHA:2363, very rare)
- FGFRL1: Wolf-Hirschhorn syndrome (OMIM:194190, frequent)
- FIG4: Yunis-Varon syndrome (ORPHA:3472, frequent); Yunis-Varon syndrome (OMIM:216340, 23/25)
- FILIP1: neuromuscular disorder, congenital, with dysmorphic facies (OMIM:620775, 4/5)
- FKBP6: Williams syndrome (ORPHA:904, very frequent)
- FKRP: muscular dystrophy-dystroglycanopathy (congenital with brain and eye anomalies), type A1 (OMIM:236670, 1/2)
- FKTN: muscular dystrophy-dystroglycanopathy (congenital with brain and eye anomalies), type A1 (OMIM:236670, 1/2)
- FLCN: Potocki-Lupski syndrome (OMIM:610883)
- FLNA: Otopalatodigital syndrome type 2 (ORPHA:90652, frequent); Frontometaphyseal dysplasia (ORPHA:1826, very frequent); FLNA-related X-linked myxomatous valvular dysplasia (ORPHA:555877, very rare); 3 more
- FLNB: Atelosteogenesis type III (ORPHA:56305, occasional); Atelosteogenesis type I (ORPHA:1190, occasional); atelosteogenesis type III (OMIM:108721); 1 more
- FLVCR1: neurodevelopmental disorder with microcephaly, absent speech, and hypotonia (OMIM:621060, 1/1)
- FLVCR2: proliferative vasculopathy and hydranencephaly-hydrocephaly syndrome (OMIM:225790)
- FOCAD: liver disease, severe congenital (OMIM:619991, 2/14)
- FOXC2: lymphedema-distichiasis syndrome (OMIM:153400, 2/5)
- FOXF1: alveolar capillary dysplasia with misalignment of pulmonary veins (OMIM:265380, 1/14)
- FOXI3: craniofacial microsomia 2 (OMIM:620444, 3/10)
- FZD2: autosomal dominant omodysplasia (OMIM:164745, 1/2); Autosomal dominant Robinow syndrome (ORPHA:3107, frequent); Autosomal dominant omodysplasia (ORPHA:93328, occasional)
- GABRA3: epilepsy, X-linked 2, with or without impaired intellectual development and dysmorphic features (OMIM:301091, 8/15)
- GATA1: Diamond-Blackfan anemia (ORPHA:124, very rare)
- GATA4: 8p23.1 microdeletion syndrome (ORPHA:251071, frequent)
- GATAD2B: Severe intellectual disability-poor language-strabismus-grimacing face-long fingers syndrome (ORPHA:363686, occasional)
- GBA1 (glucosylceramidase beta 1): Gaucher disease perinatal lethal (OMIM:608013)
- GDF11: vertebral hypersegmentation and orofacial anomalies (OMIM:619122, 1/6)
- GEMIN4: neurodevelopmental disorder with microcephaly, cataracts, and renal abnormalities (OMIM:617913, 1/3)
